Factor: vtd (verthandi) (part 2 of 2)
Species: Drosophila melanogaster
Database: GTRD 18.06
Method: at least one ChIP-seq meta-cluster of the factor in the promoter, -1000 to +100 bp from the transcription start site

Bound genes, continued:
hrm Inos Mybbp1A Rcd-1 BicD FBgn0032361 CG1910 CG9706 tRNA:Leu-CAA-2-3 CG17977 asRNA:CR43933 DIP-epsilon hang CG15743 Nop10 dmGlut Pfas gammaTub37C CG13484 CG13893 BNIP3 CG31650 wrd Grip vtd
CG33090 asRNA:CR45891 CG13707 Vta1 CG14818 ems Gip CG2865 CG4975 Elp5 Sema1a snRNA:U7 CG14561 Hsc70-4 crim ITP squ CG7889 MED22 Tpt Sik3 Nf1 rod CG10747 Neb-cGP
CG2614 upSET THADA Rpn10 mei-S332 Srp19 pll Tl c12.2 mkg-p CG2993 CG6409 jumu Usf CG13001 LRP1 Sin1 Nnk CG2100 LanB1 Dora dor CG4004 Trxr1 Alh
CG8087 CG11125 Enoph egg bcd AspRS-m salm Bdp1 tRNA:Arg-ACG-1-4 lncRNA:CR45823 tRNA:Asp-GTC-1-6 Srrm1 FBgn0014002 lncRNA:CR30055 NP15.6 CG15435 Ide mRpL18 COX7AL Dg Mst85C pyr CG15717 CG34290 CG32202
CG32066 CG3348 mts CG1640 LanA Ppt2 CG8501 lncRNA:CR43459 CG43172 Tgt sdt Polr1H Nrg CG12093 128up Samuel mdlc CG3032 spri l(2)k09913 fbp CG43737 Rab21 tRNA:Gly-TCC-1-2 Lam
htk Gpdh1 CG9837 CG8507 jp CG7227 chk Larp4B orion CG3071 CG7881 sn fabp Dph5 CG34355 lncRNA:CR43650 Rim2 CG1161 CG8243 GM130 CG33494 CG8611 RIOK2 CG7430 CG7903
CG8379 Rpp20 RpS9 Pdk1 sxc ATPsynF tRNA:Tyr-GTA-1-7 CG34396 fru CG33272 MED1 Aldh7A1 ocm CG14722 Sras CG43844 bip1 CG14757 tRNA:Gly-GCC-1-13 CG8661 Esyt2 CG6656 CG2082 NC2beta hob
CG11454 tzn milt morgue Su(var)2-10 snoRNA:Or-CD11a D19A Polr1E lncRNA:CR46036 NTPase apolpp AP-1mu bam Myo28B1 RpLP2 DppIII Dph4 CG42671 CG34126 CG7985 CG4884 CG11050 mthl14 RyR mtd
CG42353 CG34310 cdi Vsx1 CG5087 PolG2 prage Uev1A Asciz CG11964 Mat1 CG2162 CG8003 klu tsr Eaf MAN1 Vml Polr2H FBgn0259700 CG12643 oaf LTV1 EndoA kermit
phu SNF4Agamma RpL24-like MFS14 CG9300 Tsf2 ush CG1572 SLC5A11 CSN7 glo CG17721 mRpL16 CG7943 larp CG10332 Nsf2 mus101 FBgn0261014 RpLP0 lncRNA:CR45820 CG3386 CG42238 CG15912 Ac76E
Pat1 Mgstl Top1 peb H15 Ask1 FBgn0086080 Ugt37D1 mir-4968 Exo70 DPCoAC Lnk Nprl3 tRNA:Pro-AGG-1-1 snoRNA:Me18S-A469 mip120 tkv CG17568 Zyx CG17883 CG31638 gas CG33632 tRNA:Gly-GCC-1-12 CG43191
Sry-beta Rok daw CG3009 Tbc1d22 Uch-L5 SMC1 Smyd4-3 spict CG31886 SmE pygo Sse CG3558 CG2887 noc lgs Tpst mir-3643 PCB mir-4978 CG1532 Syx17 CG34002 Pdhb
hfp Su(fu) Sec6 Sans CG2211 CG40228 CG42239 WRNexo CG10947 RpL22 MRP CG12560 CG11456 lncRNA:CR44068 CG11504 CG46306 Syx13 Trf4-1 vir-1 siz hppy CG46319 CG8677 GMF CG3704
CG11906 CG5245 FBgn0015393 Pde8 CG3281 Nup154 Hen1 Mocs1 CG30156 ArfGAP3 tRNA:Lys-CTT-1-3 CG3548 Egm CG45086 Rac1 fs(2)ltoPP43 Csk lncRNA:CR45187 CG7156 CG34012 sncRNA:641 tRNA:Tyr-GTA-1-8 CG1416 mrj CG10600
dgt1 wrm2 Mob2 Sirt1 eIF1 so CG32812 Smg6 HisRS Pfrx mino CG6294 Srp9 Txl sano CG6310 Duba CG11857 l(2)k05819 CG8314 CG7458 mei-41 ATPsynD Cyp6v1 Ids
crm Sry-alpha PNPase Pex19 Jasper CG4239 RhoGAP54D RpS25 S6k fzr CG10147 CG10343 CG2875 CG42518 CG15233 elB MFS10 mldr upd2 gce tRNA:Glu-TTC-1-4 mfr CG13751 Btk E(z)
CG9166 Sas-6 oys SdhB CG3434 PGRP-LE HDAC1 cad mir-4955 drm CG5214 S6KL CG11444 CG2909 Septin1 Spt20 Sirt2 disco-r CG12851 CG6959 Usp10 Usp39 Eogt kin17 wnd
CG10809 tefu lncRNA:CR45805 FBgn0263755 RpS26 if bsf Vav Dcps cn cpa DNAlig1 HGTX Mondo CG8112 Rabex-5 yuri CG14414 AstA-R1 CG10053 Stat92E stc Polr2K Gs1l RNaseZ
CG32795 eEF1beta Best1 Osi2 anchor SMC6 CG11825 CG17272 CG30414 RpL23A jing CG17141 lncRNA:CR44632 CG33672 PIG-K Snx3 Rassf ND-20 Tmtc3 CG1578 Vps8 FBgn0004364 ss Rip11 lncRNA:CR45251
ogre CG7988 CG13560 Mlh1 CG5346 CG14683 Hrb98DE CG7785 put CG11885 U4-U6-60K tinc Snx16 CG7326 CG3919 CG2006 lmgB bun CG7668 CSN3 CG31223 CG42676 CG31710 Spn42Db CG31381
Tsp42Ef SMC2 CG33155 snoRNA:Me28S-U3344a spg RpS18 CG3407 conv pAbp Or88a CG8155 PGRP-LC RpS15 lncRNA:CR45221 PAN2 P5CDh1 Arl5 CG17570 lncRNA:CR44933 spel1 RpL34b galectin MFS16 CG13339 Mink
TMEM216 CG13912 Secp43 msi Eip74EF CG12909 IFT52 BORCS7 kat80 indra snoRNA:Me28S-C3227b PI31 foi Nepl4 CG15528 CG13312 CG8051 lbk ea CG33229 Sox14 CG6610 Muted Alp1 asRNA:CR44019
ana1 CG5151 Cdc5 FBgn0036660 CG34159 ND-39 CG7997 Nhe3 whd CG34300 Pka-R2 luna Galphaq Arl4 Invadolysin CG42558 tRNA:Glu-CTC-2-3 CG4080 Spt6 Nmt Nf-YB Set8 CG33493 CG7148 cmb
CG12054 NijB CG32486 CG6654 usp CG13002 Naa35 Rab7 GramD1B Karl Dfd Bet3 pns EndoG Regnase-1 CG12702 Pldn SCAR CG5359 CG9663 alpha-Man-Ia promL vas CG6674 CG1233
CG30392 SREBP ATPsynO CG3168 CG5043 Prosap Spt nac Gk2 CG30103 rdx Adgf-A2 Paip1 Stim CG34203 Rhau FAM21 spi PGRP-LF lap Tcs3 dom Uba5 snRNP-U1-C CG13907
dx Mob4 cyr CG6126 Syp lncRNA:CR44016 CG10137 ens Tsp96F CG6961 CG12010 CG12849 CG11714 CG5846 CG1750 nonA-l lncRNA:CR45201 Uba3 Als2 NdufV3 CG5181 Bicra tRNA:Asn-GTT-1-3 fy CG3662
Zip102B kis CG7049 Polr2I Ets97D egh tra lncRNA:CR46322 CG15445 CG31021 Dlg5 CG14182 RpL14 CG14860 CG10365 tRNA:Phe-GAA-1-7 CG6330 CG11263 CG14805 trsn asRNA:CR46093 kibra CG7737 CG7987 Dyrk2
Rpt5 Vha26 l(2)05714 CG13994 Adgf-A vvl Cirl Debcl vg EDTP Sfxn1-3 CG31145 Ets21C CG13123 tRNA:Thr-AGT-1-4 GstE10 Slmap Efr CG12237 sty Eps-15 FBgn0030170 comm lncRNA:CR45474 CG7945
snoRNA:Me18S-C1831 lncRNA:CR43431 Gli asrij lncRNA:CR44556 Rhp Cse1 l(3)76BDm CG46305 Hsc70-5 numb Pgant1 p130CAS CG31195 Tep4 AnxB11 mRpS21 lncRNA:CR43174 CG16974 ATPsynC SdhC tow alphaSnap Srrm234 CG32264
GlnRS CG5026 EMC2B TppII Doa TM9SF3 CG5445 U2A SppL grsm CG6689 Cdc14 Efa6 baz PolrMT Gmppb arg wuho Slc25A46a TP53INP kuk Pfdn2 MRG15 NKAIN JMJD7
porin RpL18A MED24 ken ttv Dif poe GILT2 soti asRNA:bsAS CG2617 CG6325 ct CG32024 CG45263 dpr6 Scsalpha2 Noc3 park pigs CG34288 mir-966 CR45716 bbx stx
EMC10 AMPdeam FeCH vari nmo CG7728 lncRNA:CR44299 dve Sara TfIIA-L unc-5 Unc-76 mRpL15 CG3061 Src42A Pdss2 CG18048 CG6425 beta-PheRS lncRNA:CR44103 MFS17 loco FBgn0285962 ATP7 tud
CG11398 CG17598 RapGAP1 LpR1 Arpc3B Fit1 CG31789 zf30C Cad87A lncRNA:CR43654 snRNA:U1:82Eb Doc2 Coa7 smp-30 Dyrk3 Grip84 CG12520 CG10512 Mkp3 Hira Lnpk CG3764 mRpL1 crp MED4
l(3)L1231 MESR4 Swt1 Rpn2 CG14817 Jon65Ai CG1468 Zip99C Dbp73D sli Nha2 ca tgo primo-1 CG7322 Glys FBgn0259705 Tcs4 CG13252 CG14135 chif Sce CG6094 snoRNA:2R:9445410 CG14762
mir-4985 CG7183 CCT4 thoc7 Targ3 Rpp30 mRpS6 lncRNA:CR45717 Sar1 CG16953 FBgn0033465 5PtaseI Dll CG46321 CR43671 CG12159 CG9331 Trpm asRNA:CR44095 ATPsynG Vha16-1 CG43739 CG30109 CG7011 CG2765
InR CG43051 ed rtv AlkB MCPH1 Tsp86D MBD-like CG5149 Nop56 Setx mthl1 CG42663 scra ImpL2 Cdc27 FBgn0025683 Rbpn-5 CG32107 cos His3.3A CG9986 tRNA:Trp-CCA-2-3 CG15820 CG7974
Sirt6 lncRNA:CR45939 RpL3 aurB Map205 CG46315 Syt14 Su(H) scaRNA:MeU5-C46 tRNA:Glu-CTC-3-8 CG30338 CG34033 Ilp6 CG5276 CG32104 Uck mir-982 CG4822 Ppa Blm Rap1 CG1146 tRNA:Arg-TCG-2-1 Nab2 alc
CG7745 Arv1 Cftr CG30122 Mrm2 mir-2501 MAPk-Ak2 CG8526 CG3961 ome snoRNA:Psi28S-2949 tRNA:Val-CAC-1-1 CG12768 CG6231 DCTN4-p62 CycY Idh3b Alg-2 JMJD4 lncRNA:CR44842 Actn abd-A fwd mdu mRpS26
CG15814 Aatf Idgf1 CG3500 lncRNA:CR46006 Caper Tim17a2 cbc Hou Nxf3 Cks85A lncRNA:CR44895 CG12929 Hmbs asRNA:CR45714 mir-279 Osbp CG18659 Cyp4e2 STUB1 smo CG1943 lncRNA:CR45461 Srp72 Nulp1
CG31140 cora lncRNA:CR45217 Tfb1 CG31038 lncRNA:CR45638 Capr en CAH7 Dlc90F Cyp40 klar GATAd Usp12-46 mbf1 FBgn0058178 chas CG3085 mlt tho2 how fs(1)N Prosalpha4 lncRNA:CR45973 Veneno
smash Pih1D1 Kpc2 p38b CG6465 tRNA:Ser-CGA-1-2 Rcc1 CG8230 snoRNA:Me28S-G3081a CG11638 snoRNA:Or-CD11b Rtnl1 CG13004 ScsbetaG Dolk PolI CG4294 Cox17 snoRNA:Me28S-G3255a alt nrv2 CG17264 eIF4A SmD2 CG3829
olf186-M Gyc76C Bdbt nSMase ACC cher SPoCk obe CG8788 cag Polr2M CG3625 CG15208 CG14856 her sgll hng1 Cyp6a20 Fur1 snoRNA:Me18S-C1366 rictor SecS CG8441 CG34459 Pcf11
CG8765 jagn l(3)psg2 CG11307 Cpes RpL31 regucalcin Adar Sec8 NaPi-III kst CG15012 Ate1 CG7110 l(2)SH0834 Pxn Pi3K68D CG31626 Tbc1d15-17 ap Nubp1 osi CG12945 Prosbeta5 Prx2
Fam92 CG11788 CG6867 CG33995 Sec31 lncRNA:CR44417 CG11563 CG4751 Ppat-Dpck capt BEAF-32 Lint-1 nbs CG2519 Ran nebu CG6788 CG1965 alpha-Est3 CG17145 MED25 CG7130 RpL37A CG16868 Zfrp8
Fak Atg1 CG12112 CG3817 Spn55B Ac13E Cln7 dj-1beta adp Gmer spt4 imd kay asRNA:CR46005 Or67b Sarm Hr78 l(2)09851 CR43670 snoRNA:Me18S-C1968 Tsp42Ee CG8778 Tbc1d8-9 Lamp1 Gapdh1
lark Rgl eEF1alpha1 fh Tes mbc Meics CG31776 shg CG8066 CG33474 strat CG5787 inc CG4598 CG14971 Rpn13 Dys RpL5 CG9171 nemy CG1628 snRNA:U5:63BC Dh44 CG12375
RfC38 Polr2D Cnx99A lncRNA:CR45641 Gbeta13F Atg3 mthl3 CG12391 CG13086 lncRNA:roX1 comm2 CG9890 Prosbeta7 Noa36 HmgZ Hus1-like CG15111 Iru CG11779 CG14207 Chd1 Bem46 CG32301 Vti1a CG15923
CG6418 CG5196 FBgn0039177 Pmm2 CG3036 Taf1 Fis1 CG7457 CG7332 CG15117 crol ZnT49B CG12121 Delta fs(1)h Sema1b CG14232 CG9875 CG14715 CG10098 stg CycD Ncc69 CG46298 CG4896
Sema2b CG3594 CG11882 Men-b CG42613 mir-318 CG7220 CG9992 CG11986 EndoGI Tango9 CG5721 Cp110 CG9467 CG42673 Nup44A Nf-YA CG31523 Evi5 CG8818 CG10898 ida TH1 SNRPG asRNA:CR45874
Srg3 Df31 vkg Tsp66E Buffy CG8026 CG7544 Polr3A Fhos CG14036 Atet lncRNA:CR44587 CG7044 sip2 MESR3 CG13014 PolE2 CG3408 Oatp30B CG32017 Agps CG43062 CG3984 asRNA:CR45108 Hsp23
Iml1 FBgn0050497 Rbfox1 gsb l(3)73Ah Sox21b CR33319 CG9356 Sting krz Gadd45 Scsalpha1 Rpn8 CG9067 CG7137 vito snoRNA:Psi28S-1153 lncRNA:CR33987 lncRNA:CR32027 akirin RpS4 CG3638 lncRNA:CR44655 CG34150 Sgf29
Adk2 CG5250 Pvf2 aop edl CG42496 Pex6 pdgy Cadps lncRNA:CR44727 l(2)k09022 Mgat2 Mat89Ba CG34447 CG4984 Caf1-55 Hyccin p23 CG4174 Lap1 CG32590 Polr3I lncRNA:CR43130 dpr14 SelR
CG17385 Dark bmm wds Slh Kank GstE7 CG18476 Ost48 wg Coa8 Uhg3 cert CG11248 GstD3 Uhg1 bigmax lncRNA:CR45181 glu jb lncRNA:CR44974 srl Anp HDAC4 RpL10
cib CG3735 goe Got2 Clic CG6724 CG32814 CG11523 CG10914 UQCR-C2 CG10265 nmd CG7006 csul mip40 CG10445 pnut Cpr scny lectin-28C Vsx2 drl Nadk1a Cyp6a22 TfIIA-S
Rnb CG6923 YL-1 Dpm1 CG32638 meigo CCT2 kirre CG1998 tej RtGEF CG9799 cerv CG10962 by CG10638 UGP Dpm3 Hrb27C beta3GalTII CG3634 tsh asRNA:CR43463 mmy Ubr1
RhoU CG6153 lncRNA:CR43857 CG31457 Dpck RpS19b Snx17 lncRNA:CR43498 NetB Itpr CG8547 spoon CG6683 nero AP-1-2beta Cipc Prosbeta1 CG11076 CG13077 CG32982 Mvl CG6659 Nipped-A CG6785 CG10383
CG1737 mgl mor ham CG6885 CG4364 Nup93-1 Meltrin CG14864 gukh eIF2Bepsilon CG5776 bsd Np Su(Tpl) CG6420 mir-4980 CG3104 CG7906 FBgn0032906 trbd Hil lncRNA:CR43929 betaTub56D Hph
IscU CG13204 CG7557 CG34242 nrv1 NiPp1 CG12024 FBgn0261381 CG33095 pont CG15916 CG8004 CG15747 Hsp27 GatA dia C1GalTA Gos28 mRpL4 Trs20 ND-PDSW CG13868 alpha-Est9 cbt Hers
CG5958 hemo mRpL53 Mhcl RYBP Ptx1 Wee1 AdipoR Tim17b AsnRS-m spirit KP78b Vha100-2 PPO3 emp CG32485 Pdha CG12499 LpR2 DCTN3-p24 TBC1D5 GEFmeso N kz eIF2alpha
CG2310 TfIIFbeta snRNA:U1:95Ca CG13689 tRNA:Lys-CTT-1-8 CG32679 CG14629 CG10353 RpL41 vret NFAT Vhl ci crb vimar axo Diedel CG8249 CG4537 Prp38 MSBP CG3862 cal1 CG18081 Dhdds
eag Gdh IP3K1 Sry-delta svp PolE1 CkIIalpha Deaf1 Ufd1 CG2321 CG18508 sd E(spl)mbeta-HLH udd CG32243 Snoo mt:ND5 Ugt49B1 Elp1 CG34132 Ptpmeg2 Cbs Traf4 tko CG17574
SKIP Cks30A CG33465 Aplip1 Hipk CheB38c CG43163 CG10939 a RpS13 mfrn CG34417 Naa20A RhoGAP19D CG13630 Gnpat Rca1 lncRNA:CR44526 omd CG15211 wech sax Fmo-2 Sap30 CG9114
CG42709 mim Pif1B lncRNA:CR45355 CG30076 CG14464 upd3 CG43886 Boot CG13760 CG5664 CG13784 Hrb87F CG7530 CG1360 tRNA:Trp-CCA-2-6 CG10026 D2hgdh Ptp10D ArfGAP1 ana3 egl Ctl2 CG9626 pyx
kdn CG43110 CG15525 CG13334 gem CG11360 cDIP wap Psn CG7149 smg CBP CG45218 POLDIP2 Brms1 Ubc6 FBgn0266452 Hex-A SelG CG6470 CG17683 Cds Hsp68 jigr1 CG42637
GstD11 dl HP5 srp CG34228 yem mir-4981 Membrin CG12531 Diap1 CG46310 mEFTs snoRNA:Me28S-U2134a Kdm5 CG17202 Crtc Ephrin CG14085 snoRNA:U49:66Da Taf4 CG33107 CG32452 trio Shc Hmgs
CG13605 ND-B16.6 Sf3b1 Nemp CG32267 lncRNA:CR45472 Nup75 crq trr sp3 Pal1 Arl6IP1 CG17266 Obp99b CG8915 CG2260 CG15611 CG5126 CG31798 Spp Mppe CG12279 CG8924 PolZ1 CG3808
par-1 cv-d CG10011 CG1239 ths schlank Gp93 Hsl CG13671 CSN6 asRNA:CR44293 rst CG15279 CG31735 Cul4 RpL32 hyx scaf6 pkaap Cyp6a15Psi sea DnaJ-1 net JhI-26 CG33096
Septin4 hop CG1236 CG15891 tRNA:Lys-CTT-1-6 CG16717 NtR Map60 CG3651 CG10492 CG4496 IKKepsilon CG5850 CG33453 Mcr Ravus Lim1 tws RpL19 CG13192 Acf CG1582 CG14411 CG14434 snoRNA:Or-aca4
SsRbeta CG4098 RNASEK insc hts Gbs-70E CG12567 CG34370 Cortactin Yeti lncRNA:CR45643 CG1902 Noc1 eRF3 Adss Upf2 mars BtbVII tant Slbp lncRNA:CR44831 Aldh-III UQCR-14 Brca2 pk
dome vlc CG15365 Myo31DF CG12081 Hecw RnpS1 eIF3j Gale snoRNA:Psi18S-1347a Corin NK7.1 CG14408 msl-1 Fen1 CG15118 tRNA:Asn-GTT-1-6 lncRNA:CR42874 CG1142 tapas lectin-22C Pif1A CR43361 GatC CG4286
Cpsf160 snoRNA:CG43051-a TAF1C-like CG8861 Dpm2 frc lncRNA:CR45118 Polr2L Reg-5 Rpn6 Appl MED14 Hsc70-3 Rh5 WASp CG8671 kra CG17327 hh Tnpo CG34199 sinu lncRNA:CR44759 unc-119 tamo
FER CG10038 FBgn0263039 Spn42Da Tis11 lncRNA:CR45267 CG8833 CR43688 CG44774 Srp54k snoRNA:Me28S-C2645a Pez AcCoAS CG4914 COX5B Fas3 lncRNA:CR44444 msk CD98hc CG12863 CG42512 PMCA CG45087 CG32182 bic
P5cr CG13177 CG5767 Dcr-2 CstF50 Dap160 Ppcdc CG31041 snoRNA:gcl-a Fkbp59 FBgn0259704 Su(dx) Gyf mir-4949 Spn asRNA:CR43833 moody asRNA:CR46067 CG4942 Ythdc1 wit CG32813 CG13667 rgr CG7720
pico yrt mud p24-1 CG1544 Cdk4 Cep164 IntS8 trol lncRNA:CR44743 Roe1 CG44088 CG13807 Mau2 CG10417 tRNA:Arg-ACG-1-3 CG45544 CG13970 FBgn0265191 CG31278 CG12290 CG14829 TfIIS Alas qkr54B
rho pzg CG11109 CG8414 CG15922 Slc45-1 mam PGRP-LD CdGAPr pyd ago Hap40 Ice2 CG8620 Rab5 Sxl CG15160 Vha13 aurA sfl mir-1001 CG8642 awd CG31122 Dab
CG1074 zetaCOP pasi1 CG9132 RN-tre CR43158 EMC2A Tctp borr His3.3B CG12942 CG15093 CG1575 CG6236 CG2924 mir-2496 CG31635 lncRNA:CR45938 CAH3 CG9030 sncRNA:204 Manf CG17600 plum tai
MED21 Scgbeta CG8010 Try29F CG6051 Nedd4 X11L sigmar Fbl6 Tom40 CCT5 CG33111 Ranbp16 CG10375 zpg CG33506 dop Msh6 Eip63E CG15514 simj Aptx ewg Rfx fand
Ald1 Syngr ZnT77C tRNA:Pro-CGG-2-3 Pus10 CG12065 CkIalpha CG6985 Sec22 veli CG6700 pav Golgin84 IM18 RhoGAP68F Ugt36F1 Tbh Diap2 TM9SF4 tRNA:Lys-CTT-1-5 CG10077 Dsor1 GstD1 CG14545 CG4949
zfh1 CG14795 shv grk GstT4 CG3918 snoRNA:2R:9445205 PRAS40 CG4820 CG15356 Haspin CG18870 CG1265 msn kri Paf-AHalpha Kpc1 snRNA:U12 CG13609 Svip Cyp6a23 CG15083 CG7656 asRNA:CR43964 CG32767
lncRNA:CR46009 Pi4KIIIalpha CG3534 CG42507 mir-986 lncRNA:CR42719 Nelf-A lncRNA:CR45363 Uhg5 Daao1 Pngl CR43240 Wdr92 CG1927 CG14621 heix Cypl aux Smyd4-4 FBgn0003888 DnaJ-60 CG14879 GlcAT-S RhoGAP15B lncRNA:CR43686
CG42445 CG17734 CG32428 eIF3b CG31915 lncRNA:CR33963 trh CG1103 mEFG1 side-II Mmp1 CG9525 CG42741 p47 Ndc80 CG30467 Tango6 Polr3E tweek CycA bon BthD spir mtgo chinmo
Ubqn Zw CG31368 CG31075 CG10527 AGO1 CG10462 jub nuf Ect3 lncRNA:CR44809 HnRNP-K Kul lncRNA:CR45018 chb Uqcc1 CG32109 GstE3 mRpL55 IPIP CG12402 CG8043 Hmgcr CG12025 Lrp4
mh lncRNA:CR44524 alphaTub84B CG42680 Sbds CG8298 Rat1 wde spin Non2 ND-ACP Mettl3 pan Acsl Zn72D Syx1A CG2017 CG46339 ras CG45092 Shrm snoRNA:Me28S-C2645b TTLL4A lncRNA:CR45400 mri
Dcr-1 E2f1 E(Pc) CG13692 Cyfip RpL8 Alp12 CG46311 Ube3a Myc ifc rdgA CG6966 CG31141 g Amun tRNA:Thr-AGT-1-7 CG42813 Grip163 wcy CG30010 Max asRNA:CR43469 Hip14 eas
Pop4 cyp33 opa CG11095 CG7650 cana Not1 tRNA:Glu-TTC-1-5 snoRNA:Psi28S-2444 beat-IIIc CG1622 polo Ankrd49 Trf Ssdp Phf5a tsu CG13551 mir-303 Sec13 wts flfl AhcyL2 Gr63a CR45033
Hexo2 Ncoa6 edin lncRNA:CR44762 cype betaGlu CG2694 Vps25 CG32407 Dip-C CG14767 mir-4918 gpp lncRNA:CR44161 snoRNA:Psi28S-1232 Orc5 FBXO11 CG10631 Gbeta76C Tmem43 PheRS-m sun CCT6 CG4853 d4
rux CG3040 mRpL47 lncRNA:CR46085 pes Nasp CG10616 CG14641 snoRNA:Me28S-U2134b Xrp1 COX6B mirr ValRS Fdx2 scaRNA:MeU5-G38 Not3 CG16890 barc FBgn0001981 CG6583 CG31637 pum CG8036 RpL36 sals
Tapdelta TBPH CG9205 Gdap2 Cp190 Rif1 Socs36E CG10347 blow CG7275 14-3-3epsilon cic defl esn CG45428 mbo Su(var)2-HP2 lncRNA:CR43493 AP-1gamma CG6204 drpr CG18213 MTF-1 ORMDL asRNA:CR43243
CG4282 Caf1-180 Toll-7 Ugalt l(2)dtl lncRNA:iab8 PIG-Wa QIL1 CG13326 CG6287 Csp tok CG18661 uri Vps16B dgt6 cwo lncRNA:CR43900 escl sei c(2)M chrb Ns1 raw ebd1
emei snoRNA:U3:9B ND-B14 Ten-a CG4733 CG30291 CG4022 CG9674 lncRNA:CR34044 Dp1 CG31493 CG7707 Remo cv-2 alpha-Est10 Gem2 dup nej FBgn0035987 Spps Alg1 toc Cluap1 Cul1 alph
lncRNA:CR44733 CG4297 CG8281 CG14712 CG12576 pod1 Ho CG16935 CG32425 sra Nse1 xit tRNA:Arg-TCG-2-2 CG6607 CG1116 mask AIMP1 cyst dpr19 Nrt CG11151 CG9801 mib2 CG32645 tRNA:Gly-TCC-2-2
Mrgn1 CG4596 Jheh2 e(r) CG31259 CG6685 CG7215 RpL30 Letm1 asRNA:CR45895 CG10764 Elp3 Usp20-33 CG17681 CG7492 Mic26-27 bru2 CG4766 CG4210 CG13531 Dlic RpS15Aa Bx FBgn0026370 RhoGEF3
Dp Agpat4 rau Nufip CG44249 Past1 CG42374 CG6324 DIP2 PEK CG14630 M7BP Spec2 CG17249 snoRNA:Me28S-A774b ena RalGPS CG33172 MESK2 Unr Dronc ADD1 lncRNA:CR46204 ZIPIC spn-F
CG32440 LysX sll mir-4975 CG6329 asRNA:CR45481 bves Chd64 c11.1 CG43759 crok CG9536 eg drk temp amrt mys CG11562 lncRNA:CR44392 lwr CG30099 Nnf1a Rgk2 CG42336 CG14073
Khc CG33523 mt:tRNA:Ser-TGA LSm7 l(1)G0196 Top2 lncRNA:CR44904 CG5112 Ripalpha twz lncRNA:CR44826 CG14230 CG11999 Prosbeta6 CG10376 CG14857 dikar beat-Ia Mct1 CG9776 Pino spen skd CG13248 CG2656
Hcf Spn42Dc Sec71 Lac key Rab40 mfas MED23 RhoBTB Ip6k CG2852 stl Bet1 puc glec ND-MLRQ Cul5 tRNA:Ile-AAT-2-1Psi tub CG7065 Vha100-1 Tab2 jar CG31705 CG11267
Jupiter CG8460 CG34195 Nt5a CG8475 CG4951 Papst2 robo1 CG6567 CG42326 mir-8 Rrp42 CG9344 CG9933 CG8135 x16 Strip Nup37 CG8516 lncRNA:CR45541 CG5828 lilli sm PPP4R2r Tsen2
asRNA:CR44989 CG17002 PhKgamma Lar Chchd3 Frl CenB1A CG7991 roh Nhe2 Mis12 sr Sox102F Abi RpL27 Ttd14 MYPT-75D tRNA:Val-TAC-1-2 CG12935 mRpS23 CG8569 kuz CG8389 mRpL27 CG16779
SH3PX1 CG8531 tRNA:Ser-CGA-1-1 amx Mrp4 FASN1 CG10333 Sec61gamma Start1 Zmynd8 TfIIEalpha GLS MBD-R2 eff E5 Atf3 lncRNA:CR44938 Ras64B Cyp318a1 asRNA:CR44368 CG7255 Spase12 kune Syn2 AnxB9
NLaz CG5674
